Organism: Homo sapiens
Source: Harmonizome dataset DisGeNET Gene-Disease Associations
Set type: disease
Association: gene-disease associations curated from genetic association studies
Measurement: genetic association by data aggregation from genome-wide association and other genetic association studies

Genes (7):
BCL2, BCL6, IGH, MME, MYC, TCHH, TP53

Gene list: Triple Hit Lymphoma
Link: https://www.disgenet.org/browser/0/1/0/C4330265
